PPP1R16B
Homo sapiens, miEAA, NPInter mature

microRNAs (13):
hsa-miR-1257, hsa-miR-1272, hsa-miR-1301-3p, hsa-miR-135a-5p, hsa-miR-193a-3p, hsa-miR-193b-3p, hsa-miR-217-5p, hsa-miR-3118, hsa-miR-3176, hsa-miR-328-3p, hsa-miR-4308, hsa-miR-545-3p, hsa-miR-569
